Organism: Homo sapiens
Source: miEAA, NPInter precursor

microRNAs (7):
hsa-mir-107, hsa-mir-150, hsa-mir-24-1, hsa-mir-29c, hsa-mir-451a, hsa-mir-99a, hsa-mir-99b

microRNA set: RFNG
